Organism: Homo sapiens
Source: ChEA3, Enrichr query co-occurrence library
Content: the 300 genes that most often appear with the factor in gene lists submitted for enrichment analysis

Co-occurring genes (298):
HOXB2, HOXB4, HOXB6, HOXB5, HOXA3, HOXA5, HOXB7, HOXB8, HOXB9, DLEC1, HOXC6, HOXA2, NR2F2, PXDN, MECOM, HOXC4, AURKB, BHLHE40, MEIS1, HOXA10, EGR1, GATA3, CYP1B1, HHAT, TINAGL1,
FOXC1, LRIG1, HOOK2, COL5A1, MEIS2, LEF1, TGFBI, DDR2, NR2F1, IRX3, COL1A1, SOX4, HOXA9, HOXA7, NFIA, TBX3, HOXC8, WNT5A, HOXA4, SOX9, IGFBP5, FOS, THBS1, GATA2, GDF15,
SMIM29, CELSR1, RUNX1, FN1, CXCL10, PRDM1, HMGA2, EBF1, PTP4A3, ETS1, TWIST1, SULF2, CCND1, RUNX2, TBX2, PDGFRA, HOXC9, GATA6, TIMP3, COL3A1, NR4A2, MEST, OSER1, LTBP1, CCND2,
ZFHX3, JUN, SLIT1, CXCR4, DUSP6, NCOA3, ZEB2, SGK1, ATF3, MMP2, EBF3, SERPINB8, NFIX, HOXD8, DPYSL2, PRRX1, CCN1, FGFR1, NFATC1, MAFB, TNC, ID3, LOXL2, FLI1, PCDHB16,
ACTA2, PITX2, HOXA1, PLPPR3, PRSS23, GATD3, ZFP36L1, FBN1, EMP1, CDH11, ADAMTS1, PCDH7, KLF4, HOXC10, FGFR2, VCAN, MLF2, ARL4C, ID2, NFIB, NPRL3, HOOK1, LPAR1, ID1, COL4A1,
MAF, RORA, BMP4, CCN2, CD44, MSX1, IGFBP4, COL5A2, NELL2, CPA4, ANK1, DUSP4, EGR2, KIF26B, PHLDA1, TXNIP, IGF2, PMEPA1, FHL2, COL1A2, AHNAK, CCL2, CDKN1A, EFNA2, TRPS1,
HIC1, EPAS1, ZEB1, SMAD3, FOXD1, COL18A1, TCF7L2, JAG1, GASK1B, SATB1, FBN2, TGFB2, CXCL12, COL12A1, GJA1, SPARC, BCL2, HOXD10, FZD9, TAGLN, EGR3, NDRG1, C1QTNF1, PAX6, PITX1,
FOXA1, SIX1, VSIG2, COL4A2, BCL11A, IGFBP3, PBX1, JUNB, MRTFA, HOXD3, TFAP2A, DHRS3, CDKN1C, CHD6, ZFHX4, ARID4A, ESR1, HOXC5, ALDH1A3, TNS1, TSHZ3, PGF, PLAGL1, SOCS3, CDK6,
ADAM12, EBF2, PRDM16, PPARG, ADAM19, STC2, AFF3, MYCN, TGM2, PDE4B, MELTF, FOXC2, SOCS2, COL6A3, FZD2, BCL11B, MYLK, DPYSL3, SULF1, VIM, EFNB2, NCAM1, COL6A2, IER3, LFNG,
FOSB, BCL6, TSHZ1, POSTN, MEF2C, FST, TNFAIP2, PLAU, CHEK2, CRISPLD2, KRT8, FANCA, DCN, HTRA1, FZD7, TFPI, LIMCH1, TGFB1I1, AKAP12, MRC2, SERPINE1, RUNX1T1, CDKN2A, CYP26B1, TNS3,
NEDD9, ENC1, MYC, CACNA1A, SFRP1, CCDC80, SERPINF1, GBX2, GBP2, SOX11, CDH2, SHOX2, S1PR1, MSRB3, EDN1, DKK1, FOXF1, GSN, EPHA4, HAND2, MMP14, BNC2, IRX5, DDIT4, GLI2,
FRMD4A, TSPAN18, HECA, HEY1, COL15A1, ABCA1, TGFBR3, CXXC1, RHOB, CHST11, LGALS3, KRT18, LTBP3, SEMA3C, ARID5B, PRICKLE1, SNAI2, SMAD7, THSD4, SIM2, EFNA1, ANXA3, PTGS2

Transcription factor: HOXB3 (homeobox B3)
